Set: hsa-miR-26a-5p
Species: Homo sapiens
Database: Harmonizome dataset MiRTarBase microRNA Targets
Link: http://mirtarbase.mbc.nctu.edu.tw/php/detail.php?mirtid=MIRT000109
Set type: microRNA
Association: target gene-microRNA associations from low-throughput or high-throughput microRNA targeting studies
Measurement: association by data aggregation

Genes (180):
ABCA1, ABCB7, ABCB9, ACTL8, ACTN4, ADM, AGO1, AHR, AHRR, ALG10B, ANO3, ARCN1, ARHGEF1, ARL4C, ARMH4, ASCC2, ATP1A1, ATP5F1A, ATP7B, AURKAIP1, BBX, BTBD3, BTBD9, C6orf47, CA2,
CAMKV, CCDC43, CCN2, CCND2, CCNE1, CCNE2, CCNP, CDC6, CDK6, CDK8, CEPT1, CFLAR, CLIC4, CNBP, COASY, COPB1, CPEB2, CPEB3, CPEB4, CTBP1, CTC1, CTR9, DCAF7, DDB1, DHX15,
DNMT1, DST, E2F7, EEF1B2, ELOVL6, EPG5, ESR1, EZH2, FAM20B, FASN, FER, FOXO3, GDAP1, GGA2, GIT2, GLG1, GPALPP1, GSK3B, H2AC18, H4C11, H4C16, H4C5, HMGA1, HMGA2, HNRNPU,
HOXC8, HSPA8, IFNB1, IL6, KAT14, KCTD5, KDM5C, LIF, LINC02693, LINS1, LRP6, LSM14A, LYST, MAP3K2, MCL1, MCM3AP, MFHAS1, MRPL51, MSH6, MSL3, MT-CO1, MT-CO3, MTDH, MTRF1, MTRF1L,
MYC, MYH10, MYO10, NABP1, NKX2-5, NOS2, NUAK1, NUP205, OGT, OLA1, PCYT1A, PIGT, PIKFYVE, PLAG1, PNMA2, PPIA, PPP1CC, PSMA3, PTEN, PTTG1, RAB18, RASA1, RB1, RBM39, RCC1L,
RETREG2, RHOBTB1, RND2, RPL13, RPL13A, RPS24, RPS26, RPS27A, RRM2, SARS1, SCRN1, SDCBP, SEC31A, SERBP1, SET, SETD2, SFMBT1, SHC2, SLC25A30, SLC25A5, SLC35A4, SLC35B4, SLC71A1, SMAD1, SMAD4,
SPTBN1, STRADB, TBC1D16, TCP1, TFAM, TKT, TMCC3, TP53INP1, TPGS2, TRAP1, TTN, TUBG1, TUT1, TXLNG, TXNDC11, TXNL1, TYW1, UBA2, UBE2A, UBR4, UBTF, USB1, USP7, WWP2, YWHAE,
ZNF207, ZNF233, ZNF506, ZNF703, ZNF814
